Organism: Rattus norvegicus
Source: miEAA, GO Annotations indirect mature

microRNAs (1):
rno-miR-27a-5p

microRNA set: negative regulation of mitochondrial fission (GO:0090258)
